Pathway: maple syrup urine disease pathway
Species: Homo sapiens
Database: Rat Genome Database Pathway Ontology annotations
Description: An autosomal recessive condition resulting from alterations in branched-chain amino acid metabolic pathways. It has several forms and a range of phenotypes.
Identifier: PW:0001870
Synonyms: branched chain ketoaciduria pathway; dihydrolipoamide dehydrogenase deficiency pathway; ketoacidemia pathway
Parent terms: is a inborn error of amino acid metabolism pathway; is a inborn error of brain metabolic pathway
Evidence codes: EXP inferred from experiment

Genes annotated directly: EXP from SMPDB (30):
BCAT1, ACAA2, HSD17B10, ACADSB, MMUT, HMGCL, IVD, ALDH6A1, MCEE, AOX1, PCCB, HMGCS2, HIBADH, MCCC2, PCCA, DBT, ALDH2, BCKDHA, DLD, ACADS, ACAT1, ACAD8, ACADM, MCCC1, OXCT1,
BCKDHB, AUH, ABAT, ECHS1, HIBCH
